Regulator: mmu-miR-148b-3p
Species: Mus musculus
Database: RegNetwork

Targets (651):
2310061I04Rik, 2410004B18Rik, 2510039O18Rik, Abca1, Abcb7, Abcf2, Abl2, Abtb3, Acsl4, Acsm5, Acvr1, Acyp2, Adam10, Adam22, Adamts15, Adamts18, Adamts5, Adcy2, Aff4, Agbl2, Ager, Agfg1, Ago1, Ago4, Ahdc1,
AI118078, AI987944, Ajuba, Ak2, Akap1, Alyref, Ank2, Ankrd29, Ankrd52, Anxa2, Ap4e1, Apbb1, Apbb3, Aqp4, Arap2, Arfgef1, Arfip1, Arhgap20, Arhgap21, Arhgef12, Arhgef17, Arid4a, Ark2n, Arl6ip1, Arl8b,
Arpp19, Arrdc3, Asph, Atg101, Atg14, Atg16l2, Atp10b, Atp11a, Atp2a2, Atp7a, Atp8a1, Atxn1, Atxn1l, Axl, B230219D22Rik, B3galnt1, B4galt2, B4galt5, B930095G15Rik, Bach2, Bag3, Bahcc1, Barhl2, Baz2a, Baz2b,
Bbc3, BC003266, BC003331, BC030336, BC048403, Bcap29, Bcl11a, Bcl2l11, Bcl7a, Bcl7b, Bean1, Bex2, Bltp3a, Bmal1, Brpf1, Brwd3, Btaf1, Btbd10, Btbd3, C130073F10Rik, C1galt1, C77370, Cabp1, Cadm1, Camk2a,
Cand1, Canx, Casr, Cbfa2t2, Cblb, Ccdc169, Ccdc71, Ccdc85a, Cckbr, Ccna2, Ccp110, Cdc14a, Cdc25b, Cdh20, Cdh7, Cdk13, Cdk19, Cdk5r1, Cdk8, Cds1, Cebpe, Cep112, Cep350, Cfl2, Chchd4,
Chd1, Chd9, Chuk, Clock, Cluh, Cnn1, Cnot4, Cnr1, Cntn4, Col2a1, Col4a1, Cpd, Cplx3, Crisp4, Cs, Csf1, Csnk1g1, Csnk2a1, Csrnp2, Ctnnd2, Cul5, Cxcr3, Cxxc4, Cyb5r4, Cyp46a1,
Cyth3, D5Ertd579e, Dazap2, Dcp1a, Dcp2, Ddit3, Ddx6, Dedd, Dennd4a, Dennd4c, Dgcr8, Dguok, Dhrs13, Dhx35, Dicer1, Disp2, Dlc1, Dmpk, Dmrta2, Dmxl1, Dnajc2, Dner, Dnmt1, Doc2b, Dock6,
Dpp3, Dpp4, Dst, Dtna, Dynll2, Dyrk1a, Dyrk1b, E2f3, E2f7, E330018D03Rik, Ebag9, Edn1, Efnb2, Egr2, Eif3a, Eif4e, Elapor2, Elavl2, Elavl4, Elf5, Eml2, Eml6, Emx2, Eogt, Ep300,
Epha7, Epn2, Eps15, Erlin1, Errfi1, Esco1, Esrrg, Eva1c, Ewsr1, Exoc5, Faf1, Fam184a, Fam43a, Fbn1, Fbxl19, Fbxo11, Fbxo28, Fbxo33, Fez2, Fggy, Fign, Filip1l, Fkbp9, Flrt3, Fmr1,
Fnbp1l, Fosb, Foxj2, Foxk2, Fubp1, Gabrg2, Gadd45a, Gap43, Gas2l3, Gdf6, Gjd2, Gli3, Glrx5, Gm14340, Gmfb, Gnpat, Gnpnat1, Gpatch8, Gpc4, Gpcpd1, Gpm6a, Gpr183, Gprc5b, Gskip, Harbi1,
Has3, Hbs1l, Hecw2, Hepacam2, Hhex, Hivep1, Hlf, Hmgb3, Hoxa1, Hoxa5, Hprt1, Hs3st1, Hs3st5, Hs6st1, Hsd17b12, Hsd3b5, Hsp90b1, Hvcn1, Igsf9, Il10rb, Il6st, Ing2, Inhbb, Ino80, Intu,
Invs, Itga11, Itga5, Itga9, Itgb6, Itpk1, Itsn2, Jade1, Jade2, Jarid2, Jph3, Kansl1, Kbtbd2, Kcna1, Kcnj8, Kcns2, Kdm2b, Kdm6b, Kdm7a, Kir3dl1, Klc2, Klf4, Klf6, Klhl18, Kmt2a,
Kpnb1, Lbr, Lce1m, Letmd1, Lgalsl, Lhcgr, Limd2, Lin28a, Lmtk2, Lratd2, Lrch1, Lrp2, Lrp4, Lrp8, Lrrc41, Lrrtm4, Lsamp, Ltbp1, Lypd3, Macir, Maf, Maf1, Mafb, Map2k5, Map3k9,
Map4k4, Mapk1, Matn2, Mdfic, Mecp2, Med1, Med12l, Megf11, Meox2, Met, Mex3c, Mfsd2a, Mgat4a, Mgst3, Micall1, Mier1, Mindy1, Mitf, Mlec, Mllt10, Mllt6, Mlst8, Mmd, Mmp15, Mnt,
Mob1b, Moxd1, Mphosph6, Mpp2, Mras, Msi2, Mtcl1, Mtf1, Mtmr10, Mtmr12, Mtmr14, Mtss2, Mycn, Myo1f, Myo9a, Myom2, Naa15, Nat14, Nat8l, Nbea, Ncam1, Nceh1, Ncor1, Ndfip1, Ndp,
Nek9, Neurl4, Nfat5, Nfya, Nlk, Nme7, Nog, Nol4, Nol4l, Nova1, Npepl1, Nppc, Nptn, Nptx1, Nr2c2ap, Nrarp, Nras, Nrip3, Nsd1, Nsd2, Ntrk2, Nudt7, Nwd1, Oas1c, Ormdl1,
Osbpl11, Ott, Otud4, Otx1, Oxsr1, Pappa, Paqr9, Patl1, Pbxip1, Pcnx3, Pde2a, Pde4dip, Pde8b, Pdia3, Pdk4, Pdzd11, Pea15a, Pfdn5, Pgm2l1, Phactr2, Phaf1, Phc3, Phf20, Phf3, Phip,
Pi4k2a, Picalm, Pik3r3, Pkp3, Plaa, Plekhh1, Plppr5, Plxnb1, Pnpla6, Ppp1cb, Ppp1r10, Ppp1r9a, Ppp1r9b, Ppp2r2b, Ppp2r3a, Ppp3ca, Ppp6r1, Pramel17, Prickle2, Prkaa1, Prkag2, Prr5l, Pten, Ptger2, Ptgr3,
Ptpn1, Ptpn14, Ptpn2, Ptprd, Pwwp2a, Pwwp3b, Qki, Rab11fip4, Rab12, Rab14, Rab34, Ralbp1, Rassf8, Rbbp6, Rbfox2, Rbm24, Rc3h2, Rcan3, Reg3g, Relch, Rfx7, Rgma, Rgs14, Rictor, Rlim,
Rmnd5a, Rnase2a, Rnf38, Rnf44, Rnpepl1, Robo1, Robo2, Rock1, Rorb, Rps6ka5, Rsbn1l, Rspo1, Rtca, Rtn3, Runx1t1, Rybp, S1pr1, Samtor, Sapcd1, Sbno1, Scaf11, Scn8a, Sel1l3, Sephs2, Septin10,
Serpine1, Sgcb, Sgms1, Sh3tc2, Sik1, Sirt7, Skida1, Skp1, Slc16a6, Slc17a1, Slc24a3, Slc25a44, Slc25a53, Slc2a1, Slc30a8, Slc34a2, Slc35f3, Slc37a3, Slc7a11, Slf2, Smad5, Smarcd1, Sms, Sncaip, Snn,
Snph, Snx2, Snx27, Snx7, Sos1, Sos2, Sox11, Sox5, Sp100, Speer4a1, Speer4d, Spr, Spty2d1, Srsf11, Ssr1, St18, St8sia3, Stam, Stard13, Stk38l, Stox2, Stradb, Stt3b, Stx3, Stxbp5,
Sulf1, Sun2, Svbp, Syde1, Syncrip, Synj1, Syt1, Syt4, Szrd1, Taf4, Tbl1xr1, Tcf4, Tcp11l1, Tead1, Tent5c, Tfcp2l1, Tfrc, Tgfbr1, Tgif2, Tgoln1, Tigd2, Timm29, Tmem198b, Tmem50b, Tmem54,
Tmem63b, Tmem9b, Tmod1, Tmpo, Tmsb10, Tmsb4x, Tnfrsf1b, Tnpo1, Tnpo3, Tnrc6a, Tnrc6b, Tnrc6c, Tomm70a, Trak1, Trak2, Trim66, Trp53inp1, Trps1, Tsg101, Tspoap1, Ttc28, Ttn, Tuft1, Txndc12, Txnip,
Ubap2l, Ube2d1, Ube2d3, Ube2e3, Ube2w, Ube4b, Ubr1, Ubr5, Ucp3, Ugcg, Ulk3, Usf1, Usp3, Usp32, Usp33, Usp47, Usp48, Usp8, Uts2b, Vamp5, Vcf1, Veph1, Vps33a, Wasl, Wdr82,
Wnt1, Wnt10b, Wnt16, Wrn, Wwp1, Xirp2, Ypel3, Ythdc2, Ywhab, Zbtb14, Zbtb18, Zbtb44, Zbtb8a, Zcchc2, Zdhhc17, Zfhx3, Zfp110, Zfp217, Zfp618, Zfp704, Zfpm2, Zfyve26, Zic3, Zmym2, Zmym4,
Znrf1
